# congenital myopathy 16

Organism: Xenopus laevis
Source: Alliance of Genome Resources disease annotations
Evidence codes: IEA electronic annotation

A congenital myopathy that is characterized by onset of hypotonia and tremor in infancy and that has material basis in heterozygous mutation in the MYBPC1 gene on chromosome 12q23. Patients have mildly delayed walking, unsteady gait, proximal muscle weakness, and a high-frequency tremor of the limbs.

Associated genes (2):
- mybpc1.S (myosin binding protein C1 S homeolog): implicated via orthology, IEA based on MYBPC1 (Hsa)
- mybpc1.L (myosin binding protein C1 L homeolog): implicated via orthology, IEA based on MYBPC1 (Hsa)

Identifier: DOID:0081348
Synonyms: CMYO16; CMYP16; Congenital Myopathy with Tremor; myogenic tremor; MYOTREM
Parent terms: is a autosomal dominant disease; is a congenital myopathy; is a Tremor
